Organism: Homo sapiens
Source: Enrichr library Enrichr Users Contributed Lists 2020
Set type: gene lists contributed by users
Resource: https://maayanlab.cloud/Enrichr

Genes (184):
ABCB8, ABHD12B, ABL1, ADGRL1, AGTRAP, AK4, AK4P3, ALKBH7, ALPL, AMT, ANKRD55, APOBEC3B, APOBEC3D, APOBEC3F, APOBEC3G, APOBEC3H, ARFGEF1, ARHGAP42, ARHGEF10, ASH2L, ASRGL1, ATG9B, B3GNT7, BAK1, BAMBI,
BBX, BCOR, BRWD3, C2CD5, CALB1, CAPG, CD9, CDC42EP4, CEP85L, CGN, CGNL1, CHD6, CNOT11, CREBL2, CRIPTO, CRIPTO3, CYP2S1, DIAPH2, DNAJB4, DOCK1, DPPA5, DPYSL2, ENO2, EPB41L2, ETV4,
FAM151A, FEM1B, FGFR1, FHL3, FOXH1, FOXR1, FRAT2, GABARAPL1, GABARAPL3, GEMIN7, GOLIM4, GPR160, GPR176, GPX2, GRAMD1A, GSTO1, HHLA1, HLTF, HS6ST1, HTT, IFITM1, IFITM2, IFITM3, INPP5D, INSR,
IQGAP3, JMY, KAT6B, KDM7A, KIF9, KLF4, LAPTM4B, LARP6, LDLRAP1, LPAR2, LPAR4, LRRK1, LY6E, MAD2L2, MAP3K1, MAST2, MDK, MICAL1, MKS1, MRPS2, MT1X, MT2A, MX1, MX2, MYCL,
MYCLP1, MYCN, NANOG, NANOGP1, NANOGP8, NBAS, NCOA1, NDUFC2, NDUFC2-KCTD14, NEIL2, NOL4L, NSMAF, OOEP, PARP1, PBX3, PDCD4, PET117, PHC1, PIM2, PINK1, PLA2G4F, PLSCR1, PNRC1, POU5F1, POU5F1B,
PRDM14, PRKD3, PRSS12, PSRC1, PYGB, PYGL, RAB13, RAB15, RAB24, RAB43, RAP1A, RCBTB1, REV1, RGS10, RNASE10, RNASET2, SAT1, SCGB3A2, SERPINB6, SHPK, SLC25A29, SLC6A8, SNAPIN, SOCS2, SOCS3,
SOX2, SPARC, SPRY2, SPSB2, STAT2, SUSD2, TACO1, TBC1D14, TBC1D23, TBCD, TCEA1, TCEAL8, TET1, TNRC6C, TOLLIP, TPM2, TRIM44, TSPAN13, TSPAN9, TUBB2A, TUBB2B, TUBB3, TUBB4A, UACA, UBALD2,
UQCC3, USP28, VASH2, VSIG10, VWA3B, YPEL2, ZC3HAV1, ZMYM3, ZNF280B

Set: 200 downregulated genes in TE compaared with EPI (GSE66507)
Study: GSE66507
